Organism: Homo sapiens
Source: Enrichr library ProteomicsDB 2020
Set type: proteins with high abundance in a cell line or tissue by mass spectrometry
Resource: https://www.proteomicsdb.org/

Genes (1110):
SFT2D2, BCLAF1, DNASE2, ITPRIP, C1orf198, CEP250, LMBRD2, BST1, TMEM43, INPPL1, CDC42BPG, VPS29, HIP1R, CCNYL1, PI4KA, YTHDC1, UBA7, SUMF1, ISG20L2, POLR3E, ATP11B, WTAP, HIP1, NDUFC2, PPP1R3D,
NTAN1, DOCK11, RPS6KA1, BCL9L, JAM3, COPS7A, GAS2L1, ARC, DPAGT1, TOM1, GNB4, LRRFIP2, MIF4GD, BNIP2, FAM107B, SAP30L, ZBTB2, PIP5K1C, MCEE, TES, TNRC18, MSH3, PHKB, TRAF3IP3, EVI5,
POLR2I, CCDC91, SH3GLB2, BCAS3, EXOC4, SAMHD1, SLC27A4, LIMS1, PIK3R1, RGCC, CDC42BPB, RALGAPB, FGB, NFS1, NCOA2, SCAMP1, ARHGAP25, FBXO11, SEPTIN6, ROCK1, ALDH6A1, LMF2, EEFSEC, TMX4, LYN,
VWF, CLEC3B, CD99, GIMAP5, PTPN9, CD2, IMPA2, GIMAP1, FDX1, CASS4, LEMD2, MBD1, TOR1AIP1, ATP2B4, BANK1, NUDCD2, CORO2A, USP40, GFM2, SLC44A1, AKAP8L, AGPAT4, ACOT1, GTF2A2, BARD1,
CDK3, RPA1, QSOX1, ECHDC3, MTHFR, SERPINB8, ING5, MPC1, LCP2, C7orf25, NIT1, ZNF143, ATP8A1, ITGAM, NECAP2, GP9, KATNB1, ARG1, BUD31, GZMA, DPP7, PTGS1, ACP3, SS18L1, GIPC3,
EVI5L, CRNKL1, SRSF11, NFRKB, FBXL20, MINK1, SLC35B2, GLYR1, OPTN, ANK1, COG6, RABEP2, FN3KRP, PRAM1, CTSG, RAB32, PRKCB, FGD2, GLIPR2, PDLIM2, NOSIP, TRIAP1, SYNJ1, VPS18, RGS10,
CD163, COG4, IGHG4, CMAS, UBN1, OPHN1, BRD8, BCR, IKZF1, INO80E, LEF1, HMGN2, RAPGEF1, STEEP1, RAB33A, ARHGAP45, PRPF4, ANO6, PLA2G4A, PPP1R12C, NFATC3, PLEK, CBFA2T2, LEPROTL1, ZBTB1,
EXOSC2, BCOR, PHRF1, ITGAX, PPWD1, BBC3, TBX3, ATG5, HNRNPH2, ATP2A3, TPM2, ALAD, EXOC8, MNT, NEK7, SLTM, ARHGAP6, DCK, RENBP, CLDN5, PIGS, USP24, KAT8, PTPRC, TECPR1,
NBEAL2, MLLT6, HAUS4, SLK, ZNF609, MOB2, SLC9A1, GALNT1, PIGQ, SUSD1, CDC42EP3, SLAIN2, DCUN1D3, RAB33B, PDLIM7, RCOR3, RAB3D, TK2, ZNF146, SPTBN4, PCTP, RO60, ELOVL7, HACL1, CDKN2AIP,
CTBS, PANK2, LGALSL, ZGPAT, ADAM10, ARHGAP15, ZNF185, VAMP2, UTRN, CARD11, ABHD16A, WDR83, BCAP29, PTPN7, CAMK2G, PLG, TMEM109, DBNL, DCTN6, BLTP2, TPPP, ANXA7, EMC6, RBMXL1, F2RL3,
PRKG1, RAB22A, REPS2, PNKP, EPS15L1, SRCAP, LRRFIP1, RAB30, CFDP1, DENND4C, CSGALNACT2, GGA1, PYURF, HEBP1, ZFYVE1, KIF5B, MAPRE2, NUMA1, PRKAR2A, TSC22D4, TSC22D3, PBRM1, TAF12, MOB4, CSTA,
HDAC7, GLIPR1, PLA2G12A, CHCHD7, USE1, A1BG, ADCY6, TMLHE, TRIM58, TPP1, HIBCH, DPP8, UQCRQ, RSRC1, CEP135, CRLF3, LTF, GPX1, TMED8, CNP, GRN, FN3K, STXBP5, TADA2B, ARID4A,
TIPE2, CD84, TPPP3, SYNE3, ARHGEF18, DMAC2L, MFF, AK3, SMARCC2, DIDO1, NUMB, PITPNM1, ZNF22, UNC119B, PPP1R12A, PPP3CA, RBM6, RHOH, SYNJ2, PACS1, DTNBP1, INTS1, PECR, ELMOD2, ZNF574,
LPGAT1, STOM, SGSH, NSMCE4A, MMP9, INF2, STK3, SKAP2, MAN2A2, ACSF2, FAAP100, CLYBL, DENND1A, TBC1D24, ZMYM3, PIK3CG, ZNF512B, SETMAR, PRG2, THTPA, PLCB2, CD69, ISCA2, GUSB, RPS4Y1,
ATF7IP, IRAG1, EOGT, PPP3CC, METTL9, AP5M1, SELENOO, PBXIP1, PLXNA2, HDGFL3, GPD2, FES, VAMP4, PCNT, LCN2, FAM76B, MIER1, LIME1, HSCB, WIZ, DGUOK, DAAM1, VPS16, RBCK1, ZFAND2B,
PARP10, RCCD1, VTI1B, GPR183, RP2, SLC25A22, MAP2K6, YOD1, CCDC88B, RBPMS2, PGS1, PYGO2, IWS1, TSPAN31, CRYZL1, DTD1, RTN4IP1, LDLRAP1, RELL1, NECAP1, THEMIS, CEP128, VKORC1L1, TTYH3, GZMH,
BCL2, TASP1, RBM7, MAST3, ARHGEF1, TGOLN2, GOPC, SP110, RABGAP1, TXNRD2, PPP2R2D, CASP6, COMMD6, HCK, MAN2C1, WASF2, NDUFB4, NAXD, POC5, DSN1, CD55, THEM6, SCAMP3, LIMD2, PNKD,
ERLIN1, NR2C2, MAP2K4, GPRIN3, SNTB1, MAD2L1BP, ZNF512, HMGN4, RALB, RELB, ARSB, KNG1, VAMP8, GIMAP8, STX18, PLBD1, DNAJB2, PIK3R2, NEIL2, STX7, F13A1, ABCB1, BCL7C, PPP2CA, SVIP,
HNMT, BCAP31, RAB29, ABLIM3, TLN1, MOSPD2, HEBP2, MAZ, EFEMP1, COQ9, FHOD1, ZAP70, USP47, TBC1D20, RHEB, SYNE1, RPE, ELMO2, CRELD1, RGL2, XPC, PTGIR, UBXN4, SPTB, IGSF8,
RYR1, ITPR1, F5, TRAPPC8, CPSF1, VAV3, CAAP1, GRIPAP1, TPST2, TMED7, SENP6, CTDP1, PLD4, WBP4, PURB, ASAP1, BAK1, STRN, GRK5, FLII, RNF31, SNRPB, EGF, PDE5A, TSNAX,
ZNF800, ITSN2, TMEM245, JAK1, LIN54, CHMP4B, HOOK3, HGS, NDUFB10, CLCN3, TIA1, CHID1, CTSS, RPS6KA3, VPS13C, ORM1, CAMK1D, EEIG1, HECTD3, LIX1L, ROGDI, AMPD2, DENND3, UNK, LARP6,
PPP1R14A, MAGED2, RPS6KA4, CEBPB, ELP4, PARVG, ODF2, SPTA1, KDM6A, RAB44, THYN1, ARHGEF2, PXK, COX8A, MBP, KAT7, CD3E, PNISR, EPC1, AHCYL1, ALOX5, SRC, ARRB2, ITIH4, ING1,
SYF2, ITGA2B, APOL3, CMIP, DIAPH1, VPS26B, KIAA1143, RAD21, CDK12, AFAP1, AHDC1, ESAM, PRF1, GIMAP7, AKAP17A, ARSA, STEAP3, NHLRC2, CAMK4, TIMM8B, RAB24, CASP1, KLF13, CLK4, FAM20B,
BLOC1S3, TDRD3, HELZ, MME, NDUFA10, TRIM38, KRT2, GBP2, FAM177A1, NAGK, FCN1, TDP1, HTATIP2, MMUT, TSPAN9, CCDC97, PKN1, PPCS, MAX, SP4, ANKRD13A, IST1, POLR2B, MBLAC2, MYO1F,
PSTPIP2, TMEM102, LSM7, ATP5IF1, ARL6IP5, MANSC1, CR1, HBB, CD6, MTSS1, UACA, CFH, FLOT2, PITHD1, BRK1, DCTN1, KALRN, TRERF1, MEFV, MED16, TRANK1, DPP4, HPSE, RASA3, TC2N,
HDAC6, DGKA, DOK1, TMEM179B, PLAUR, MCTP1, C2CD2L, EMILIN1, AKNA, LRP1, ATP6V1B2, COX15, PADI4, TMEM87B, FOXK1, MAPKAPK2, SMAP2, SGTB, GMPR, FLI1, CPEB4, ITGB8, PLEKHO2, APBA2, RPP38,
TUT4, MYD88, ATL1, PDRG1, LEPROT, NCOR1, RBBP6, TPCN1, CD247, WIPF1, DGKZ, INPP5A, TMBIM1, CREB1, VCAN, C3orf38, SPECC1, CCDC117, TCF20, AGO1, KIF16B, EML2, SLAIN1, PDGFA, FYN,
MLC1, MTM1, CRBN, PMS2P11, AKAP9, MED8, TRIM41, CMPK2, ABCC4, AGTPBP1, MICAL1, APAF1, LMNB2, GRK6, RUNX1, RAE1, SMTN, DOK2, SON, ARHGAP39, ANK3, CXCL12, CD5, CHMP7, FKBP8,
DEPDC5, RGS3, NIPBL, PHC3, DMD, ENDOD1, SAMD9, ARMCX3, DNAJC5, GUCY1B1, SIK2, STK38, CTSW, CLIP1, AGTRAP, ABT1, FIG4, CROT, CCDC127, MPI, PTPN18, STX11, ADARB1, ARHGAP9, CD2AP,
ICAM3, IRAK4, RUFY1, ALOX5AP, OSGEP, LHPP, PRKAR2B, TUBA8, PSTPIP1, CYB5R4, DEF6, CADM3, OSBPL7, WDR44, MYO18A, SLMAP, ASAP2, TOR4A, CHMP1B, RTF1, IDUA, SNAP29, CYBRD1, HRNR, NFATC2,
RNF14, MRS2, ARHGAP5, RHBDF2, COBLL1, ANKFY1, NQO2, MTMR12, SIAE, TTC9, DAPP1, SLC6A6, KAT5, FLOT1, TGFBRAP1, PPBP, TRIP11, GNL1, SUN2, CARD16, CALCOCO1, NEXN, CHEK2, AHCYL2, STX4,
ZNRF2, TRMT11, UNC13D, NID2, SUPT7L, APPL1, ILKAP, METTL14, PCDHB16, REST, SIGLEC9, BICD2, PCSK6, MAP7D1, GNPAT, RAB27B, FBLN1, MEPCE, GPATCH8, ABLIM1, UQCRH, NCKIPSD, SLC4A1, SFXN3, KAT6A,
CA1, PEAR1, SLC44A2, HOMER3, ARHGAP1, C3, APOD, ALDH9A1, MTG1, FGD3, ARL8A, CXXC1, TEP1, GAS7, MGMT, C1orf52, SHTN1, SURF6, CD226, GPX4, RBL2, CTCF, CCDC88A, LRRC8C, NID1,
BRD3, DUS1L, GC, PRKAA1, CLEC1B, TOLLIP, PRKACB, FBXW2, RAP1GAP2, PRP4K, ITPKB, TSC22D2, ZZEF1, NIT2, TMEM11, MGAT5, SZT2, TRIM22, LYST, OXSM, COG1, ZMYND11, RBX1, GTF2IRD1, DHRS7,
INTS12, TAF1, CYTIP, PRKRIP1, FAM174A, STAB1, EML4, MFN2, FHL3, ARHGAP4, TMCC2, XRN1, CLTB, SIKE1, FAM76A, ATP6V1G1, CNPY4, RAB31, CLSTN1, NFATC1, BOD1L1, EXOC3L2, APOH, GP5, MSRA,
TACC1, SCAMP2, POTEJ, ALDH5A1, CST7, TAPT1, NFYA, ATP9B, RTCA, EHBP1L1, ARID2, PFDN1, ZC3HAV1, ARID4B, RAB6B, DENND4B, ZFAND1, LSM3, PDCD7, PRCP, FRMD4B, PDGFD, KAT2A, TXNIP, NNT,
APOBR, PHF1, ARGLU1, SEPTIN5, STRN4, FCER1G, PHF21A, TUBB1, DOCK9, FLYWCH2, KANSL2, C1orf174, ATM, GIT1, HSDL1, RBBP5, ROCK2, STARD13, KLHL36, CHKB, AZU1, ZC3H14, FGR, CENPC, ZBTB44,
ARHGEF11, CEP57, NELFB, CDKN1B, ADD3, TACO1, SLC16A7, FGFR1OP2, GPR108, POLI, NIPSNAP2, TBCK, DUSP22, ARRB1, XYLT2, MTMR1, NMNAT1, DACH2, NAIP, PECAM1, ARID1B, ARHGEF6, MLST8, ITGB3, C9,
SNX14, MED30, CAPN11, RAB11FIP1, VWA5A, CEP350, RAB11FIP3, TTC21B, PYHIN1, LBR, TNRC6C, STK32C, NDUFB5, MPHOSPH8, MBD4, ITGB2, STIM1, CASP4, EP400, DOCK8, NDUFB8, MYCT1, CSPP1, OSBPL2, SLAMF6,
PPM1A, PHF3, NEDD1, ANGPT1, NDEL1, KDSR, EIF2B3, ABI1, KIF2A, ADD1, IL17RA, VCPIP1, TGFB1I1, CNST, ITGA5, CBR4, CD14, ING4, TCOF1, ATF1, NCK2, LZTFL1, PCYT2, JAK3, TRAPPC12,
BACH1, GP1BB, SLC33A1, NUDT14, TBXAS1, ARHGAP26, HNRNPUL1, DNAJB6, BRD9, SENP7, EXOC3L4, DNAJA4, NCK1, NME6, STRN3, SP2, SKAP1, PPIG, UIMC1, TBCB, OSBPL8, ZNF384, LAGE3, MCU, PPP1R11,
DCTN5, PLGRKT, DPYD, RHOF, SYTL1, YES1, CD3D, SLC35A1, STK17B, POLR2C, NDUFA5, STK10, ADAT1, IKBKG, USP5, GMEB2, LMTK2, RAB37, LYZ, AGPAT1, DYSF, ICAM2, SETD1A, GZMK, RNASE2,
RAB18, NKIRAS2, LRCH4, VPS52, PHF2, HEATR5B, SREBF2, AKAP13, IBA57, MPO, PHF12, TLR2, KANSL3, C19orf25, PTPRJ, TRAPPC10, CAMP, PPP1R21, DMTN, SLC2A6, RNF181, GALT, PKHD1L1, DOK3, CASZ1,
PRKCA, CCS, SNUPN, C1orf116, ZC3H3, TRIM65, CA13, FAM120B, EPB41, OXR1, PRUNE2, SELENOF, PLCG1, STAT5B, TBC1D10B, BPI, NLRX1, PPP2CB, MRPL30, SLC30A9, ALG6, LATS1, HACD2, ELANE, NMT2,
SRSF4, AP2M1, BRCC3, RANGRF, LENG1, HEATR3, SEH1L, GTPBP2, PTPN12, PPP1R2

Gene list: Hematopoietic PBMC BTO:0001008 234 replicate03-1
